# swimming induced paralysis WBPhenotype:0002114

Organism: Caenorhabditis elegans
Source: WormEnrichr library Phenotypes WormBase 2018
Set type: genes associated with a phenotype

Genes (9):
cnb-1, dat-1, egl-4, glr-1, nmr-1, osm-3, osm-6, tax-6, unc-25
